Phenotype: Ectopic ossification in ligament tissue
Species: Homo sapiens
Database: Human Phenotype Ontology gene annotations
Description: Formation of abnormal bony tissue within ligament tissue.
Identifier: HP:0011989
Parent terms: is a Ectopic ossification

Genes with this phenotype in their diseases (1):
- ACVR1 (activin A receptor type 1): fibrodysplasia ossificans progressiva (OMIM:135100); Fibrodysplasia ossificans progressiva (ORPHA:337, very frequent)
